Organism: Danio rerio
Source: Gene Ontology annotations
Aspect: molecular function
Evidence codes: IBA biological aspect of ancestor; IEA electronic annotation

Genes annotated directly (4):
- dcun1d4 (DCN1, defective in cullin neddylation 1, domain containing 4 (S. cerevisiae)): enables, IBA
- dcun1d5 (DCN1, defective in cullin neddylation 1, domain containing 5 (S. cerevisiae)): enables, IBA
- ube2f (ubiquitin-conjugating enzyme E2F (putative)): enables, IBA; IEA
- ube2m (ubiquitin conjugating enzyme E2 M): enables, IBA

GO term: NEDD8 transferase activity
Catalysis of the transfer of NEDD8 from one protein to another via the reaction X-NEDD8 + Y = Y-NEDD8 + X, where both X-NEDD8 and Y-NEDD8 are covalent linkages.
Identifier: GO:0019788
Parent terms: is a ubiquitin-like protein transferase activity
Child terms with annotated genes: NEDD8 conjugating enzyme activity (2)
